Disease: bladder neck obstruction
Species: Rattus norvegicus
Database: Alliance of Genome Resources disease annotations
Description: Blocked urine flow through the bladder neck, the narrow internal urethral opening at the base of the URINARY BLADDER. Narrowing or strictures of the URETHRA can be congenital or acquired. It is often observed in males with enlarged PROSTATE glands.
Identifier: DOID:13948
Synonyms: Bladder Outlet Obstruction; obstruction of bladder neck or vesicourethral orifice; urinary bladder neck obstruction
Parent terms: is a urethral obstruction; is a bladder disease; is a urinary tract obstruction
Evidence codes: IDA direct assay; IEA electronic annotation; IEP expression pattern; IMP mutant phenotype

Associated genes (12):
- Adra1a (adrenoceptor alpha 1A): implicated, IMP PMID:20886573
- Col1a1 (collagen type I alpha 1 chain): marker, IEP PMID:23313213
- Col3a1 (collagen type III alpha 1 chain): marker, IEP PMID:23313213
- Cyp19a1 (cytochrome P450, family 19, subfamily a, polypeptide 1): implicated via orthology, IEA based on CYP19A1 (Hsa)
- Eln (elastin): marker, IEP PMID:23313213
- Hif1a (hypoxia inducible factor 1 subunit alpha): marker, IEP PMID:12118092
- Htr2a (5-hydroxytryptamine receptor 2A): marker, IEP PMID:23344575
- Mmp7 (matrix metallopeptidase 7): marker, IEP PMID:23313213
- Ngf (nerve growth factor): implicated, IDA PMID:22795377
- Nos3 (nitric oxide synthase 3): marker, IEP PMID:21256554
- Optn (optineurin): marker, IEP PMID:16361812
- Sod2 (superoxide dismutase 2): marker, IEP PMID:21060756
